# thyroid malformation

Organism: Homo sapiens
Source: Rat Genome Database disease ontology annotations
Evidence codes: IAGP association of genotype and phenotype

Defective development of the THYROID GLAND. This concept includes thyroid agenesis (aplasia), hypoplasia, or an ectopic gland. Clinical signs usually are those of CONGENITAL HYPOTHYROIDISM.

Genes annotated directly (2):
- SLC26A4 (solute carrier family 26 member 4): IAGP from ClinVar PMID:10190331; IAGP from ClinVar PMID:25741868
- WDR36 (WD repeat domain 36): IAGP from ClinVar PMID:25741868

Further genes annotated to more specific terms (3):
- TTF1 (transcription termination factor 1)
- PAX8 (paired box 8)
- ATL1 (atlastin GTPase 1)

Identifier: DOID:8433
Synonyms: Thyroid Dysgenesis
Parent terms: is a thyroid gland disease; is a Congenital Abnormalities
Child terms with annotated genes: congenital nongoitrous hypothyroidism 2 (3); Lingual Thyroids (1)
